Organism: Homo sapiens
Source: miEAA, miRBase Seed family mature

microRNAs (1):
- hsa-miR-4730

microRNA set: UGGCGGA
